Organism: Rattus norvegicus
Source: Gene Ontology annotations
Aspect: biological process
Evidence codes: IDA direct assay; IEA electronic annotation; IEP expression pattern; ISO sequence orthology

Genes annotated directly (21):
- Btg2 (BTG anti-proliferation factor 2): involved in, IEP PMID:2005087
- Itga6 (integrin subunit alpha 6): involved in, IEP PMID:13130099
- Shc1 (SHC adaptor protein 1): involved in, IEP PMID:16699171
- Prkd1 (protein kinase D1): involved in, IDA PMID:15652511
- Adam15 (ADAM metallopeptidase domain 15): involved in, IEA; ISO
- Ldha (lactate dehydrogenase A): involved in, IEP PMID:7758843
- Fga (fibrinogen alpha chain): involved in, IEP PMID:2440878
- Cdk4 (cyclin-dependent kinase 4): acts upstream of or within, ISO
- Fos (Fos proto-oncogene, AP-1 transcription factor subunit): involved in, IEP PMID:8603605
- Fbp1 (fructose-bisphosphatase 1): involved in, IEP PMID:9530152
- Cyba (cytochrome b-245 alpha chain): involved in, IEP PMID:12241540
- Grip1 (glutamate receptor interacting protein 1): involved in, IDA PMID:11007883
- Pld2 (phospholipase D2): involved in, IDA PMID:11923096
- Rplp0 (ribosomal protein lateral stalk subunit P0): involved in, IEP PMID:8093057
- Inhbb (inhibin subunit beta B): involved in, IEP PMID:1634019
- Pck1 (phosphoenolpyruvate carboxykinase 1): involved in, IEP PMID:9530152
- Sphk2 (sphingosine kinase 2): involved in, ISO
- Map4k1 (mitogen activated protein kinase kinase kinase kinase 1): involved in, IEA; ISO
- Hif1a (hypoxia inducible factor 1 subunit alpha): involved in, IEP PMID:9398602
- Grk2 (G protein-coupled receptor kinase 2): involved in, IEP PMID:29905975
- Myc (MYC proto-oncogene, bHLH transcription factor): involved in, IEP PMID:2200903

GO term: cellular response to phorbol 13-acetate 12-myristate
Any process that results in a change in state or activity of a cell (in terms of movement, secretion, enzyme production, gene expression, etc.) as a result of a phorbol 13-acetate 12-myristate stimulus.
Identifier: GO:1904628
Synonyms: cellular response to phorbol 12-tetradecanoate 13-acetate; cellular response to response to PMA; cellular response to tetradecanoylphorbol acetate; cellular response to TPA
Parent terms: is a cellular response to lipid; is a cellular response to alcohol; is a cellular response to ketone; is a response to phorbol 13-acetate 12-myristate
